# muscle tissue morphogenesis (GO:0060415)

Organism: Danio rerio
Source: FishEnrichr library GO Biological Process 2018
Set type: genes annotated to a Gene Ontology biological process

Genes (30):
mylka, ttn.2, mylkb, pals1a, mybphb, fbxo32, hmcn2, lurap1, arhgef28a, mybpc3, igfn1, myom2b, mybpha, alpk3a, cemip2, myom2a, mybpc2a, fermt2, mybpc1, myo18ab, mybpc2b, myom3, myom1a, obsl1a, myom1b,
blzf1, obsl1b, dpf3, lrrc39, gja3
